Organism: Homo sapiens
Source: miEAA, NPInter mature

microRNAs (1):
- hsa-miR-190a-5p

microRNA set: AC096664.2
